GO term: S100 protein binding
Species: Homo sapiens
Database: Gene Ontology annotations
Description: Binding to a S100 protein. S100 is a small calcium and zinc binding protein produced in astrocytes that is implicated in Alzheimer's disease, Down Syndrome and ALS.
Identifier: GO:0044548
Synonyms: S100 binding
Parent terms: is a protein binding
Aspect: molecular function
Evidence codes: IBA biological aspect of ancestor; IEA electronic annotation; IPI physical interaction

Genes annotated directly (14):
- AGER (advanced glycosylation end-product specific receptor): enables, IPI with S100B PMID:15033494; IPI with S100A4 PMID:15033494; IPI with S100A12 PMID:15033494; IPI with S100A13 PMID:15033494; 1 more
- AHNAK (AHNAK nucleoprotein): enables, IPI with S100A10 PMID:14699089
- ANXA11 (annexin A11): enables, IPI with S100A6 PMID:12577318; IPI with S100A6 PMID:19724273
- ANXA2 (annexin A2): enables, IPI with S100A10 PMID:14699089; IPI with S100A10 PMID:23091277
- ATP2A2 (ATPase sarcoplasmic/endoplasmic reticulum Ca2+ transporting 2): enables, IPI with S100A1 PMID:12804600
- CACYBP (calcyclin binding protein): enables, IEA
- EZR (ezrin): enables, IPI with S100P PMID:25554515
- FGF1 (fibroblast growth factor 1): enables, IPI with S100A13 PMID:11432880
- IQGAP1 (IQ motif containing GTPase activating protein 1): enables, IPI with S100P PMID:25554515
- KCNK3 (potassium two pore domain channel subfamily K member 3): enables, IPI with S100A10 PMID:12198146
- S100A1 (S100 calcium binding protein A1): enables, IPI with S100B PMID:10913138; IPI with S100A1 PMID:10913138; IBA
- S100A11 (S100 calcium binding protein A11): enables, IPI with S100B PMID:10913138; IBA
- S100A6 (S100 calcium binding protein A6): enables, IPI with S100B PMID:10913138; IBA
- S100B (S100 calcium binding protein B): enables, IPI with S100B PMID:10913138; IPI with S100B PMID:9519411; IBA
